Organism: Mus musculus
Source: Rat Genome Database disease ontology annotations
Evidence codes: IAGP association of genotype and phenotype; ISO sequence orthology

Genes annotated directly (4):
- Bmp2 (bone morphogenetic protein 2): ISO from OMIM
- Hfe (homeostatic iron regulator): IAGP from MouseDO; ISO from OMIM; ISO from ClinVar PMID:10401000
- Slc40a1 (solute carrier family 40 (iron-regulated transporter), member 1): ISO from ClinVar PMID:19309784
- Tfr2 (transferrin receptor 2): ISO from ClinVar PMID:23600741

Disease: hemochromatosis type 1
A hemochromatosis that has material basis in homozygous or compound heterozygous mutation in the HFE gene on chromosome 6p22.
Identifier: DOID:0111029
Synonyms: hereditary hemochromatosis type 1; HFE1; HFE-RELATED CONDITION; symptomatic form of classic hemochromatosis; symptomatic form of hemochromatosis type 1; symptomatic form of HFE-related hereditary hemochromatosis
Parent terms: is a hemochromatosis
